GO term: cytoplasm protein quality control
Species: Mus musculus
Database: Gene Ontology annotations
Description: The chemical reactions and pathways resulting in the breakdown of misfolded proteins in the cytoplasm, which are either targeted to cytoplasmic proteasomes for degradation or protected by chaperones to shield thermosensitive proteins from degradation until conditions allow disaggregation and refolding.
Identifier: GO:0140455
Parent terms: is a protein quality control for misfolded or incompletely synthesized proteins
Child terms with annotated genes: cytoplasm protein quality control by the ubiquitin-proteasome system (3)
Aspect: biological process
Evidence codes: IBA biological aspect of ancestor; IEA electronic annotation; ISO sequence orthology; ISS sequence or structural similarity

Genes annotated directly (3):
- Ubr5 (ubiquitin protein ligase E3 component n-recognin 5): involved in, ISO
- Vcp (valosin containing protein): involved in, IEA; ISO
- Ubr4 (ubiquitin protein ligase E3 component n-recognin 4): involved in, ISS; IBA; IEA; ISO

Further genes annotated to more specific terms (1):
Rnf126
